Organism: Homo sapiens
Source: Enrichr library Rummagene signatures
Set type: gene sets mined from supplementary tables of open-access papers
Resource: https://rummagene.com/

Labelled up (142):
CD74, CHAF1B, CIITA, CLDN4, CNTN1, CTSH, CYP2C18, DAB2IP, DDX25, DEFB1, DNM1, DNM2, DUSP1, DUSP26, EDN2, EFNA1, ENPP2, EPHB6, FAHD1, FGD2, FRMD3, FZD8, GALNT4, GATM, GCOM1,
GMNN, GNAO1, GRB7, GSTK1, GSTP1, HLA-DMB, HLA-DOA, HLA-DQA1, HLA-DQA2, HLA-DQB1, HLA-DQB2, HLA-DRA, HLA-DRB1, HLA-DRB3, HLA-DRB4, HLA-DRB5, HSPG2, IER2, IFIT2, IFITM2, IFITM3, KCNJ16, KCNMA1, KCNQ4, KRT8,
LARP1, LGALS9, LGALS9B, LGALS9C, LIN7B, LPCAT2, LRRC8E, MEIS3, MEIS3P1, MEIS3P2, MESP2, MGAT4B, MTFP1, MUC20, MYT1, MYT1L, MYZAP, NCK2, NEUROD1, NFASC, NIBAN2, NIPAL1, NKX2-2, NOVA1, NR6A1,
PF4, PF4V1, PIGR, POC1B-GALNT4, POLR2M, POU2F3, PPP1R14B, PROM2, PRSS21, PSME1, PTPRN, PYCARD, RAB26, RALY, RASSF9, RCC2, RGMA, RGS11, RGS3, RHBDF1, RHBDL2, RILP, RIPPLY2, RRAS, RUNDC3A,
SBK1, SCHIP1, SCNN1A, SFRP5, SHMT1, SIGIRR, SLC38A3, SLC47A1, SLC47A2, SPNS2, SPTBN4, SRF, SSH3, STAP2, SULT1C3, SULT1C4, SV2A, SYP, SYT7, TAX1BP3, TESC, TMC6, TMEM63A, TMPRSS3, TMSB4X,
TRIM6, TRIOBP, TSPYL2, TUBB4A, TXN, UGT2B10, UGT2B11, UGT2B15, UGT2B17, UGT2B28, UGT2B4, UGT2B7, UNC13A, VEPH1, VWC2L, WFS1, ZFP36L2

Gene set: PMC6547541-13059 2019 1713 MOESM2 ESM.xlsx-Eig UP-Unnamed 15
Study: PMC6547541
